Organism: Mus musculus
Source: miEAA, miRBase Seed family mature

microRNAs (1):
mmu-miR-7051-5p

microRNA set: CACCAGG
